Organism: Homo sapiens
Source: Rat Genome Database disease ontology annotations
Evidence codes: ISO sequence orthology

Genes annotated directly (2):
- GCH1 (GTP cyclohydrolase 1): treatment, ISO PMID:8602831
- HTR2A (5-hydroxytryptamine receptor 2A): treatment, ISO PMID:19318092

Disease: endotoxin shock
When endotoxemia, a condition characterized by the presence of endotoxins (bacterial lipopolysacharrides) in the blood is accompanied by hypotension despite adequate fluid infusion, it is called endotoxin shock. On lysis of, or secretion by gram-negative bacteria, bacterial lipopolysacharride (LPS) enters the systemic circulation and initiates a pathophysiologic cascade of pro-inflammatory mediators.
Identifier: DOID:9007601
Synonyms: endotoxic shock
Parent terms: is a Endotoxemia
